Organism: Homo sapiens
Source: miEAA, miRTarBase mature

microRNAs (62):
hsa-miR-100-3p hsa-miR-1238-5p hsa-miR-124-5p hsa-miR-1273h-5p hsa-miR-1277-5p hsa-miR-129-5p hsa-miR-137-3p hsa-miR-149-3p hsa-miR-190a-3p hsa-miR-223-5p hsa-miR-26b-5p hsa-miR-297 hsa-miR-30b-3p hsa-miR-3177-5p hsa-miR-3180-5p hsa-miR-3192-5p hsa-miR-345-3p hsa-miR-3529-5p hsa-miR-3620-3p hsa-miR-3659 hsa-miR-3689a-3p hsa-miR-3689b-3p hsa-miR-3689c hsa-miR-379-5p hsa-miR-3924
hsa-miR-4255 hsa-miR-4438 hsa-miR-4451 hsa-miR-4650-3p hsa-miR-4650-5p hsa-miR-4658 hsa-miR-466 hsa-miR-4670-3p hsa-miR-4728-5p hsa-miR-4758-5p hsa-miR-493-5p hsa-miR-5011-5p hsa-miR-511-3p hsa-miR-520a-5p hsa-miR-525-5p hsa-miR-548a-3p hsa-miR-548ar-3p hsa-miR-548az-3p hsa-miR-548e-3p hsa-miR-548f-3p hsa-miR-556-3p hsa-miR-5580-3p hsa-miR-5582-3p hsa-miR-567 hsa-miR-574-5p
hsa-miR-627-3p hsa-miR-628-3p hsa-miR-6779-5p hsa-miR-6780a-5p hsa-miR-6785-5p hsa-miR-6790-5p hsa-miR-6799-5p hsa-miR-6832-5p hsa-miR-6867-5p hsa-miR-6883-5p hsa-miR-7106-5p hsa-miR-7151-3p

microRNA set: TRIM13
